# Bacteremia

Organism: Homo sapiens
Source: Enrichr library PhenGenI Association 2021
Set type: genes mapped to variants associated with a trait
Resource: https://www.ncbi.nlm.nih.gov/gap/phegeni

Genes (16):
MAGI3, DOCK3, SH3RF2, MRPS18BP2, PTPRG, RPL21P97, LOC101930164, AHCYP4, UGT2B24P, UGT2B4, CBLN2, GTSCR1, RPL23AP65, PALLD, CD81-AS1, LOC285692
